# ribonuclease mrp complex

Organism: Homo sapiens
Source: Harmonizome dataset COMPARTMENTS Curated Protein Localization Evidence Scores
Set type: cellular component
Association: protein-cellular component associations by integrating evidence from manual literature curation
Measurement: association by literature curation

A ribonucleoprotein complex that contains an RNA molecule of the snoRNA family, and cleaves the rRNA precursor as part of rRNA transcript processing. It also has other roles: In S. cerevisiae it is involved in cell cycle-regulated degradation of daughter cell-specific mRNAs, while in mammalian cells it also enters the mitochondria and processes RNAs to create RNA primers for DNA replication. (Gene Ontology, GO_0000172)

Genes (2):
POP1, POP4
